Compounds and their targets, DGIdb
Organism: Homo sapiens

MS-1819: PNLIP (TTD)
CETILISTAT: PNLIP (inhibitor; ChEMBL, GuideToPharmacology, TdgClinicalTrial); LIPF (inhibitor; ChEMBL, TTD)
LY134046: PNMT (inhibitor; GuideToPharmacology)
2'3'-Dideoxyinosine: PNP (TTD)
PELDESINE: PNP (TTD)
GUANOSINE: PNP (TTD)
FORODESINE HYDROCHLORIDE: PNP (inhibitor; ChEMBL, DTC)
ULODESINE: PNP (inhibitor; ChEMBL, TTD, TdgClinicalTrial)
FORODESINE: PNP (inhibitor; GuideToPharmacology, TTD, TdgClinicalTrial)
ATGLISTATIN: PNPLA2 (inhibitor; GuideToPharmacology)
DIGALLIC ACID: POLA1 (DTC); POLB (DTC)
BROMOVINYL DEOXYURIDINE: POLA1 (TdgClinicalTrial)
NELARABINE: POLA1 (TdgClinicalTrial); NT5C2 (CIViC)
NSC-22357: POLB (DTC)
SJ000059272: POLB (DTC)
ALPHA,BETA-METHYLENE-DCTP: POLB (DTC)
SJ000118780: POLB (DTC)
2'-HYDROXYGENISTEIN: POLB (DTC)
EDGEWORIN: POLB (DTC)
PICEID: POLB (DTC)
CALYCOSIN: POLB (DTC); ATAD5 (DTC); BRCA1 (DTC)
NSC-67436: POLB (DTC); EHMT2 (DTC)
PROTOCATECHUIC ACID: POLB (DTC); GAA (DTC)
GNF-PF-3467: POLB (DTC); RAD54L (DTC)
MBO7133 (CYTARABINE PRODRUG): POLB (TdgClinicalTrial)
HYMENOIC ACID: POLD1 (DTC); POLL (DTC)
US9650366, 9: POLD3 (TTD)
US9650366, 12: POLD3 (TTD)
US9650366, 2: POLD3 (TTD)
KASANOSIN B: POLG (DTC)
KASANOSIN A: POLG (DTC)
TCMDC-124530: POLH (DTC)
CUPRESSUFLAVONE: POLH (DTC)
GNF-PF-2100: POLH (DTC)
SULOCHRIN: POLH (DTC); POLI (DTC); APEX1 (DTC)
PORFIROMYCIN: POLH (DTC); POLI (DTC); EHMT2 (DTC)
TALAROFLAVONE: POLH (DTC); POLI (DTC); POLL (DTC)
PENICILLIOL A: POLH (DTC); POLK (DTC)
1-DEOXYRUBRALACTONE: POLH (DTC); POLL (DTC); POLI (DTC)
THUNBERGINOL A: POLH (DTC); RACGAP1 (DTC); GMNN (DTC)
